GO term: muscle atrophy
Species: Rattus norvegicus
Database: Gene Ontology annotations
Description: A process, occurring in the muscle, that is characterized by a decrease in protein content, fiber diameter, force production and fatigue resistance in response to different conditions such as starvation, aging and disuse.
Identifier: GO:0014889
Parent terms: is a muscle adaptation
Child terms with annotated genes: striated muscle atrophy (12)
Aspect: biological process
Evidence codes: IDA direct assay; IEP expression pattern; ISO sequence orthology

Genes annotated directly (5):
- Fbxo32 (F-box protein 32): involved in, IDA PMID:11679633
- Gatm (glycine amidinotransferase): involved in, ISO
- Tbce (tubulin folding cofactor E): acts upstream of or within, ISO
- Psmb9 (proteasome 20S subunit beta 9): involved in, IEP PMID:14678786
- Nr3c1 (nuclear receptor subfamily 3, group C, member 1): involved in, IEP PMID:17622304

Further genes annotated to more specific terms (12):
- Actn3 (actinin alpha 3)
- Asb2 (ankyrin repeat and SOCS box-containing 2)
- Cast (calpastatin)
- Cflar (CASP8 and FADD-like apoptosis regulator)
- Gsn (gelsolin)
- Il15 (interleukin 15)
- Mstn (myostatin)
- Myod1 (myogenic differentiation 1)
- Myog (myogenin)
- Ppargc1a (PPARG coactivator 1 alpha)
- Rps6kb1 (ribosomal protein S6 kinase B1)
- Trim63 (tripartite motif containing 63)
